Gene set: GOBP_INSULIN_LIKE_GROWTH_FACTOR_RECEPTOR_SIGNALING_PATHWAY
Species: Mus musculus
Database: MSigDB 2026.2.Mm, GO biological process
Description: insulin-like growth factor receptor signaling pathway
Exact source: GO:0048009

Members (54):
Eif2ak3, Myorg, Plcb1, Kras, Hras, Mapk3, Nkx3-1, Sos1, Ghr, Igfbp3, Ghsr, Pik3ca, Gigyf2, Igfbp6, Irs1, Phip, Col6a1, Ercc1, Wnt1, Shc1, Gigyf1, Igf1r, Pdpk1, Ghrhr, Atxn1,
Pou1f1, Atxn7, Cdh3, Grb10, Zfand2b, Raf1, Map2k5, Ift88, Trim72, Igf1, Igf2, Grb2, Map2k1, Bmp2, Ar, Igfbp2, Bmp5, Cilp, Igfbp4, Akt1, Map2k2, Igfbp1, Pik3r1, Mapk1, Irs2,
Inppl1, Irs4, Igfbp5, Ercc2
